# ajuba

Organism: Homo sapiens
Source: Harmonizome dataset GeneRIF Biological Term Annotations
Set type: biological term
Association: gene-biological term associations from literature-supported statements describing functions of genes
Measurement: association by literature curation

ajuba LIM protein.  (NCBI Entrez Gene Database, 84962)

Genes (11):
AURKA, CTNNB1, PIP5K1A, AURKB, GSK3B, GFI1, PRMT5, PRKCZ, WTIP, AJUBA, BUB1B
